Organism: Homo sapiens
Source: BloodGen3 blood transcription modules
Method: co-expression across 16 blood transcriptome conditions

Genes (21):
AGPAT5, CD74, DBNDD1, FAHD2A, GLCCI1, HAUS1, HMGN2, L1CAM, LOC647104, LOC728825, MLYCD, MS4A1, PLEKHA2, PNKD, SDR39U1, SYNRG, TAF9, TCEA1, TGFBR2, TMEM223, ZDHHC2

Module: M16.95 B cells
Module aggregate: A5
